Organism: Homo sapiens
Source: miEAA, NPInter mature

microRNAs (5):
- hsa-miR-1272
- hsa-miR-198
- hsa-miR-376b-3p
- hsa-miR-561-3p
- hsa-miR-888-3p

microRNA set: SLC30A4
